microRNA set: Per1
Species: Mus musculus
Database: miEAA, NPInter mature

microRNAs (10):
mmu-miR-133a-3p, mmu-miR-615-3p, mmu-miR-146b-3p, mmu-miR-709, mmu-miR-883a-3p, mmu-miR-762, mmu-miR-876-3p, mmu-miR-3470b, mmu-miR-3072-3p, mmu-miR-146a-5p
